# AGCUGGU

Organism: Rattus norvegicus
Source: miEAA, miRBase Seed family mature

microRNAs (1):
- rno-miR-133c
